QT interval feature (observable entity)
Homo sapiens, DisGeNET, all sources

UMLS: C0429028
Class: Clinical Attribute

Score 0.1 to 0.3 (75):
ARSA ATP1B1 ATP2A2 BACH1 CAV1 CREBBP DPT GMPR HSD17B4 KCNE1 KCNH2 KCNQ1 LIG3 FADS1 PDE3A PIGC PRKCA PTPRG RPL22 SCN5A SCN10A SRL ITSN1 SLC8A1 TBX5
TCEA3 TGFBR3 TTN KCNAB2 CADPS SLC4A4 GBF1 FADS2 LITAF NOS1AP EXOG NCOA2 SLC19A2 KCNQ1OT1 KLF12 CNOT1 OLFML2B SH2B1 DNM3 TCL6 TRPM5 NME7 ANAPC7 BACH1-IT3 TRPM7
ELP6 LAPTM4B SLC24A3 EXOC4 NUCKS1 ARHGAP10 SETD6 DOCK5 TMEM44 SH2D1B ANKRD9 SLC35F1 ERCC6L2 CEP85L RNF207 C1orf141 SLC8A1-AS1 MIR193BHG MAILR LINC00457 SCHLAP1 LINC01428 LINC02343 LINC02137 LINC02263
